Cell type: tracheal goblet cell, trachea
Species: Homo sapiens
Database: Human Reference Atlas ASCT+B tables
Located in: tracheal epithelium
Organ: trachea

Gene markers (9):
- EPCAM (epithelial cell adhesion molecule)
- TSPAN1 (tetraspanin 1)
- FXYD3 (FXYD domain containing ion transport regulator 3)
- TFF2 (trefoil factor 2)
- MUC5B (mucin 5B, oligomeric mucus/gel-forming)
- SPDEF (SAM pointed domain containing ETS transcription factor)
- ELF3 (E74 like ETS transcription factor 3)
- CDH1 (cadherin 1)
- MUC5AC (mucin 5AC, oligomeric mucus/gel-forming)

Protein markers (5):
SLC4A11 AGR2 CDH1 MUC5AC PCDH7
